# GM1 gangliosidosis type 3

Organism: Drosophila melanogaster
Source: Alliance of Genome Resources disease annotations
Evidence codes: IEA electronic annotation

A GM1 gangliosidosis that is characterized by neurodegeneration and mild skeletal changes and with age at onset ranges from 3 to 30 years.

Associated genes (2):
- Ect3 (Ectoderm-expressed 3): implicated via orthology, IEA based on GLB1 (Hsa)
- Gal (beta galactosidase): implicated via orthology, IEA based on GLB1 (Hsa)

Identifier: DOID:0080489
Synonyms: adult GM1 gangliosidosis; adult-onset GM1 gangliosidosis; Gangliosidosis, Generalized GM1, Adult Type; Gangliosidosis, Generalized GM1, Chronic Type; Gangliosidosis, Generalized GM1, Type 3; Gangliosidosis, Generalized GM1, Type III
Parent terms: is a GM1 gangliosidosis
